GO term: host-mediated activation of viral process
Species: Arabidopsis thaliana
Database: Gene Ontology annotations
Description: A process in which a host organism initiates, promotes, or enhances the normal execution of a biological process being mediated by a virus with which it is infected.
Identifier: GO:0044794
Synonyms: positive regulation by host of viral process
Parent terms: is a host-mediated perturbation of viral process
Aspect: biological process
Evidence codes: IDA direct assay

Genes annotated directly (1):
- P58IPK (DnaJ P58IPK-like protein): involved in, IDA PMID:12737801
